# TAB3-AS2

Organism: Homo sapiens
Source: Enrichr library lncHUB lncRNA Co-Expression
Set type: genes whose expression correlates most with the named gene across public RNA-seq samples
Resource: https://amp.pharm.mssm.edu/lnchub/

Genes (99):
MYCBP2 TNRC6B RAPGEF6 ALG11 SON SETD2 LTN1 TRIP11 MISFA ASH1L STX17 EP300 ZNF41 BDP1 ATRX IREB2 MFAP3 ZNF619 CEP350 SMG1 ZNF805 ZFP91 CSNK1G1 LATS1 BOD1L1
HIVEP1 TRAPPC11 ZNF609 TAB3 ANKHD1-EIF4EBP3 BLTP3A SCAF11 ARID2 PRRC2C XRN1 ZNF800 PDPK1 PRR14L RNF111 KMT2A APOOL SEC24A GOLGA4 PHC3 ZNF782 KMT2E CCDC186 ZNF236 ASXL2 EEA1
FOXO3B UBR4 ERCC6L2 RBM27 KMT2C STRN DICER1 MED14 ZFP91-CNTF DDI2 SLAIN2 USF3 RGPD8 ASB14 GNL3L HELZ TRIP12 B3GALNT2 NUP98 ZNF81 SHPRH BIRC6 ZNF417 ATG2B ZNF852
LCOR TRAF6 TMPPE ATF7 TCP11L2 ELK4 BPTF DENND4C GOLGB1 RBM41 SPTY2D1 NCOA2 RREB1 SEC24B TAF1L ZBED6 ANKRD17 HUWE1 PRDM10 CNOT1 ANKHD1 SPG11 VPS13B BICRAL
